Phenotype: fourth ventricle
Organism: Danio rerio
Source: ZFIN single-gene phenotypes, by affected structure or process
Aspect: zebrafish anatomy
Fluid-filled brain cavity. Most posterior brain ventricle.
Identifier: ZFA:0000110
Synonyms: 4th ventricle; hindbrain ventricle; rhombencephalic ventricle; rhombencephalic vesicle; ventricle IV; ventriculus rhombencephali
Parent terms: is a anatomical entity; is a multi-tissue structure; part of hindbrain; part of ventricular system
Child terms with annotated genes: choroid plexus fourth ventricle (3)

Genes whose perturbation gives this phenotype (177):
- adamts18: (increased size) AB + MO1-adamts18 ZDB-PUB-191114-1
- adarb1a: (increased size) WT + MO1-adarb1a ZDB-PUB-140514-8; (increased size) WT + MO1-adarb1a + MO4-tp53 ZDB-PUB-140514-8; (increased size) WT + MO2-adarb1a ZDB-PUB-140514-8
- ambra1a: (hydrocephalic) WT + MO2-ambra1a ZDB-PUB-130201-15; (hydrocephalic) WT + MO1-ambra1a ZDB-PUB-130201-15
- ambra1b: (hydrocephalic) WT + MO2-ambra1b ZDB-PUB-130201-15; (hydrocephalic) WT + MO1-ambra1b ZDB-PUB-130201-15
- ap1g1: (absent) WT + MO2-ap1g1 ZDB-PUB-170405-7; (decreased amount) WT + MO2-ap1g1 ZDB-PUB-170405-7
- ap1g2: (decreased amount) WT + MO1-ap1g2 ZDB-PUB-170405-7; (absent) WT + MO1-ap1g2 ZDB-PUB-170405-7
- atp1a1a.1 (ATPase Na+/K+ transporting subunit alpha 1a, tandem duplicate 1): (decreased diameter) atp1a1a.1<m273/m273> (AB) ZDB-PUB-970210-14; (decreased size) atp1a1a.1<to273a/to273a> ZDB-PUB-081217-2
- atp5po (ATP synthase peripheral stalk subunit OSCP): (distended) atp5po<hi3619Tg/hi3619Tg> ZDB-PUB-040708-1
- atp7a: (increased size) atp7a<j246/+>; atp7a<vu69/+> ZDB-PUB-080311-2; (increased size) atp7a<vu69/vu69> ZDB-PUB-080311-2; (increased size) atp7a<j246/j246> ZDB-PUB-080311-2
- awa: (decreased size) awa<tm17/tm17> ZDB-PUB-970210-19
- birc6-as2: (hydrocephalic) birc6-as2<um209/um209> + MO3-birc6-as2 ZDB-PUB-141224-21; (hydrocephalic) WT + MO3-birc6-as2 ZDB-PUB-141224-21
- brd2a: (collapsed) AB + MO4-brd2a ZDB-PUB-170528-4; (collapsed) AB + MO3-brd2a ZDB-PUB-170528-4
- bysl: (distended) bysl<hi3351Tg/hi3351Tg> ZDB-PUB-040708-1
- ca8: (decreased width) AB/TU + CRISPR5-ca8 + CRISPR6-ca8 + CRISPR7-ca8 + CRISPR8-ca8 ZDB-PUB-240407-3
- ccdc28b: (hydrocephalic) WT + MO3-ccdc28b ZDB-PUB-121005-23
- ccdc57: (increased area) ccdc57<ouc2034/ouc2034> ZDB-PUB-230303-42
- ccdc88c: (decreased size) ccdc88c<bu8/bu8> ZDB-PUB-200422-183; (decreased size) ccdc88c<bu9/bu9> ZDB-PUB-200422-183
- cdh2: (composition) cdh2<tg1a/tg1a> ZDB-PUB-970210-17; (increased size) WT + MO1-cdh2 ZDB-PUB-020716-24; (cell mislocalised) WT + MO1-cdh2 + MO2-cdh2 ZDB-PUB-031204-5; 3 more
- cdh4: (increased size) WT + MO1-cdh4 ZDB-PUB-050603-2; (increased size) WT + MO2-cdh4 ZDB-PUB-050603-2
- cep290: (composition) WT + MO1-cep290 ZDB-PUB-060517-14
- cert1a: (edematous) WT + MO2-cert1a ZDB-PUB-080422-17; (edematous) WT + MO1-cert1a ZDB-PUB-080422-17
- cldn5a: (decreased volume) AB + MO2-cldn5a + MO4-tp53 ZDB-PUB-100119-19; (decreased volume) AB + MO2-cldn5a ZDB-PUB-100119-19
- cln3: (increased size) TL + MO1-cln3 ZDB-PUB-160622-4
- crb2a (crumbs cell polarity complex component 2a): (decreased diameter) crb2a<m98/m98> (AB) ZDB-PUB-970210-14
- ddx18 (DEAD-box helicase 18): (distended) ddx18<hi1727Tg/hi1727Tg> ZDB-PUB-040708-1
- ddx27: (distended) ddx27<hi1086aTg/hi1086aTg> ZDB-PUB-040708-1
- ddx56: (distended) ddx56<hi3073Tg/hi3073Tg> ZDB-PUB-040708-1
- disc1: (decreased size) disc1<fh291/fh291> (AB) ZDB-PUB-110901-1; (decreased size) WT + MO5-disc1 ZDB-PUB-110901-1
- dkc1: (swollen) dkc1<elu3/elu3> (TU) ZDB-PUB-200620-13
- dre-mir-30b: (edematous) s883Tg + MO2-dre-mir-30b ZDB-PUB-200214-3
- ebna1bp2: (distended) ebna1bp2<hi3625aTg/hi3625aTg> ZDB-PUB-040708-1
- ecrg4a: (edematous) WT + MO1-ecrg4a ZDB-PUB-110316-32; (hydrocephalic) WT + MO1-ecrg4a ZDB-PUB-110316-32
- esa: (decreased size) esa<m725/m725> ZDB-PUB-081217-2; (decreased diameter) esa<m725/m725> (AB) ZDB-PUB-970210-14
- esf1: (hydrocephalic) esf1<ouc5/ouc5> (TU) ZDB-PUB-180804-5; (hydrocephalic) esf1<ouc3/ouc3> (TU) ZDB-PUB-180804-5; (hydrocephalic) esf1<ouc4/ouc4> (TU) ZDB-PUB-180804-5
- f3b: (edematous) AB + MO1-f3b ZDB-PUB-111117-25
- fbl: (distended) fbl<hi2581Tg/hi2581Tg> ZDB-PUB-040708-1
- fmr1: (morphology) WT + MO1-fmr1 + MO2-fmr1 ZDB-PUB-061031-11
- fn1a: (decreased size) fn1a<tl43c/tl43c> ZDB-PUB-081217-2
- foxh1 (forkhead box H1): (anterior region absent) foxh1<ty68b/ty68b> ZDB-PUB-970210-11
- foxl2a: (decreased size) foxl2a<ihb172/ihb172> (AB) ZDB-PUB-221108-13
- foxl2b: (decreased size) foxl2b<ihb173/ihb173> (AB) ZDB-PUB-221108-13
- ful: (decreased diameter) ful<m133/m133> (AB) ZDB-PUB-970210-14; (decreased size) ful<m133/m133> ZDB-PUB-081217-2
- fut8a (fucosyltransferase 8a (alpha (1,6) fucosyltransferase)): (swollen) AB + MO1-fut8a ZDB-PUB-101115-20; (swollen) AB + MO2-fut8a ZDB-PUB-101115-20
- gaa: (increased size) WT + MO2-gaa ZDB-PUB-200110-16
- glc: (decreased diameter) glc<m309/m309> (AB) ZDB-PUB-970210-14
- gli2b: (increased size) WT + MO2-gli2b ZDB-PUB-071210-37; (increased size) WT + MO1-gli2b ZDB-PUB-071210-37
- gmnc: (lacks all parts of type multi-ciliated epithelial cell) gmnc<sq34/sq34> ZDB-PUB-211006-9
- gnl2: (hydrocephalic) gnl2<bw41c/bw41c> ZDB-PUB-110524-17; (increased volume) gnl2<bw41c/bw41c> ZDB-PUB-131218-11
- gnl3: (increased volume) gnl3<hu3259/hu3259> ZDB-PUB-131218-11; (hydrocephalic) gnl3<hu3259/hu3259> ZDB-PUB-110524-17
- gnl3l: (distended) gnl3l<hi1437Tg/hi1437Tg> ZDB-PUB-040708-1
- gria2a: (increased size) WT + MO1-gria2a ZDB-PUB-140514-8
- gtpbp4: (distended) gtpbp4<hi2345Tg/hi2345Tg> ZDB-PUB-040708-1
- her2: (edematous) TU + MO2-her2 ZDB-PUB-141203-63; (increased size) TU + MO2-her2 ZDB-PUB-141203-63
- hoxb1b: (morphology) hoxb1b<b1219/b1219> ZDB-PUB-140321-15; (separated from fourth ventricle) hoxb1b<b1219/b1219> ZDB-PUB-140321-15
- hspa8: (distended) hspa8<hi138Tg/hi138Tg> ZDB-PUB-040708-1
- id3: (increased size) WT + MO1-id3 ZDB-PUB-101115-13
- itgav: (increased accumulation cerebral spinal fluid) WT + MO2-itgav ZDB-PUB-100929-2; (increased accumulation cerebral spinal fluid) WT + MO1-itgav ZDB-PUB-100929-2; (increased accumulation cerebral spinal fluid) WT + MO3-itgav ZDB-PUB-100929-2
- katnb1: (has fewer parts of type single ciliated epithelial cell) katnb1<mh102/mh102> ZDB-PUB-220920-11; (lacks all parts of type multi-ciliated epithelial cell) katnb1<mh102/mh102> ZDB-PUB-220920-11; (lacks parts or has fewer parts of type multi-ciliated epithelial cell) katnb1<mh102/mh102> ZDB-PUB-220920-11
- kcnb1: (decreased size) kcnb1<sq301/sq301> ZDB-PUB-161013-4
- kif6: (increased area) kif6<gw326/gw326> ZDB-PUB-181127-83; (dilated) kif6<gw326/gw326> ZDB-PUB-181127-83
- klf5a: (hydrocephalic) TL + MO3-klf5a ZDB-PUB-120529-11; (hydrocephalic) TL + MO2-klf5a ZDB-PUB-120529-11
- kuk: (decreased diameter) kuk<m484/m484> (AB) ZDB-PUB-970210-14
- l1camb: (cerebral spinal fluid increased amount) AB + MO4-l1camb ZDB-PUB-190308-14; (cerebral spinal fluid increased amount) AB + MO3-l1camb ZDB-PUB-190308-14
- lama1: (increased size) lama1<m102/m102> (AB) ZDB-PUB-970210-14; (increased size) lama1<m373/m373> (AB) ZDB-PUB-970210-14; (increased size) lama1<m430/m430> (AB) ZDB-PUB-970210-14; 8 more
- lamb1a: (increased size) lamb1a<m217/m217> (AB) ZDB-PUB-970210-14; (decreased size) lamb1a<hi1113bTg/hi1113bTg> ZDB-PUB-081217-2; (increased size) lamb1a<m189/m189> (AB) ZDB-PUB-970210-14; 3 more
- lamc1: (increased size) lamc1<m707/m707> (AB) ZDB-PUB-970210-14; (increased size) lamc1<m91/m91> (AB) ZDB-PUB-970210-14; (increased size) lamc1<m466/m466> (AB) ZDB-PUB-970210-14; 8 more
- lgi1b: (hydrocephalic) WT + MO1-lgi1b ZDB-PUB-111117-19
- lmx1ba: (structure) AB + MO1-lmx1ba ZDB-PUB-080209-8
- lnf: (decreased size) lnf<m551/m551> ZDB-PUB-081217-2; (decreased diameter) lnf<m551/m551> (AB) ZDB-PUB-970210-14
- lrp5: (swollen) WT + MO3-lrp5 + MO4-lrp5 ZDB-PUB-150630-2
- marcksl1b (MARCKS-like 1b): (dilated) WT + MO2-marcksl1b ZDB-PUB-160825-7
- mbnl2: (increased size) WT + MO4-mbnl2 ZDB-PUB-110214-19; (increased size) WT + MO1-mbnl2 ZDB-PUB-110214-19; (increased size) WT + MO2-mbnl2 ZDB-PUB-110214-19; 1 more
- mcm5: (decreased size) AB + MO1-mcm5 ZDB-PUB-210616-37
- med12: (decreased size) med12<ta76b/ta76b> ZDB-PUB-081217-2
- med14: (decreased size) med14<m673/m673> ZDB-PUB-081217-2; (decreased diameter) med14<m628/+>; med14<m673/+> (AB) ZDB-PUB-970210-14
- mib1: (decreased size) mib1<m132/m132> (AB) ZDB-PUB-970210-14; (decreased size) mib1<m178/m178> (AB) ZDB-PUB-970210-14
- mid1ip1b: (decreased size) WT + MO1-mid1ip1b ZDB-PUB-180904-2; (epithelial tube formation decreased occurrence) WT + MO1-mid1ip1b ZDB-PUB-180904-2; (apical side lacks parts or has fewer parts of type fourth ventricle cilium) WT + MO1-mid1ip1b ZDB-PUB-180904-2; 2 more
- mif: (increased size) WT + MO3-mif ZDB-PUB-071219-3
- mir145: (hydrocephalic) WT + MO1-mir145 ZDB-PUB-091023-21
- mixl1: (collapsed) mixl1<s9/s9> ZDB-PUB-000616-3
- msi2b (musashi RNA-binding protein 2b): (edematous) WT + MO1-msi2b + MO4-tp53 ZDB-PUB-140318-2; (edematous) WT + MO2-msi2b + MO4-tp53 ZDB-PUB-140318-2; (edematous) WT + TALEN1-msi2b ZDB-PUB-140318-2
- mybbp1a: (distended) mybbp1a<hi1552Tg/hi1552Tg> ZDB-PUB-040708-1
- ndufb7: (increased size) AB + MO1-ndufb7 ZDB-PUB-250303-21
- nes (nestin): (dilated) AB + MO1-nes ZDB-PUB-100223-59
- nifk: (distended) nifk<hi1581Tg/hi1581Tg> ZDB-PUB-040708-1
- nkx2.2a (NK2 homeobox 2a): (increased size) WT + MO3-nkx2.2a ZDB-PUB-070310-3; (increased size) WT + MO2-nkx2.2a ZDB-PUB-070310-3; (increased size) WT + MO2-nkx2.2a + MO3-nkx2.2a ZDB-PUB-070310-3
- nop56: (distended) nop56<hi3101Tg/hi3101Tg> ZDB-PUB-040708-1
- nop58: (distended) nop58<hi3118Tg/hi3118Tg> ZDB-PUB-040708-1
- nphp3: (hydrocephalic) WT + MO1-nphp3 ZDB-PUB-100518-7; (hydrocephalic) WT + MO2-nphp3 ZDB-PUB-100518-7
- odad3: (cerebrospinal fluid circulation decreased process quality) odad3<ts272/ts272> ZDB-PUB-160611-5
- olfm2a: (edematous) WT + MO2-olfm2a ZDB-PUB-071129-2
- opa1: (increased size) AB + MO1-opa1 ZDB-PUB-130408-11; (increased size) AB + MO2-opa1 ZDB-PUB-130408-11
- oprm1: (mitotic cell cycle increased process quality) WT + MO1-oprm1 ZDB-PUB-130201-17
- pabpc1a: (distended) pabpc1a<hi3202bTg/hi3202bTg> ZDB-PUB-040708-1
- pald1a: (distended) WT + MO1-pald1a + MO2-pald1a ZDB-PUB-090429-4
- pals1a: (decreased volume) pals1a<hi2226Tg/hi2226Tg> ZDB-PUB-040708-1; (decreased diameter) pals1a<m227/m227> (AB) ZDB-PUB-970210-14
- pank2: (structure) ia50Tg; vu234Tg + MO1-pank2 ZDB-PUB-151019-5; (hydrocephalic) ia50Tg; vu234Tg + MO1-pank2 ZDB-PUB-151019-5; (hydrocephalic) ia50Tg + MO1-pank2 ZDB-PUB-151019-5
- plxna1a: (dilated) sb2Tg + MO2-plxna1a ZDB-PUB-210601-8
- pola1: (distended) pola1<hi1146Tg/hi1146Tg> ZDB-PUB-040708-1
- pole2: (distended) pole2<hi783Tg/hi783Tg> ZDB-PUB-040708-1
- polr1a: (edematous) polr1a<hi3639Tg/hi3639Tg> ZDB-PUB-180512-7
- prkci: (decreased diameter) prkci<m129/m129> (AB) ZDB-PUB-970210-14
- psen1: (increased size) WT + MO3-psen1 ZDB-PUB-090706-9
- psen2: (increased size) WT + MO2-psen2 ZDB-PUB-090706-9
- ptk7a: (cerebrospinal fluid circulation decreased process quality) ptk7a<hsc9/hsc9> ZDB-PUB-160611-5; (mislocalised) ptk7a<hsc9/hsc9> ZDB-PUB-200511-1
- rack1: (distended) WT + MO1-rack1 + MO2-rack1 ZDB-PUB-090429-4
- rel: (morphology) AB + MO1-rel + MO4-tp53 ZDB-PUB-161007-22
- rfng: (structure) AB + MO1-rfng + MO2-rfng ZDB-PUB-080209-8
- rpl11: (opaque) AB + MO1-rpl11 ZDB-PUB-061229-22; (increased size) AB + MO1-rpl11 ZDB-PUB-061229-22
- rpl12: (distended) rpl12<hi3076Tg/hi3076Tg> ZDB-PUB-040708-1
- rpl13: (distended) rpl13<hi1016Tg/hi1016Tg> ZDB-PUB-040708-1
- rpl14: (distended) rpl14<hi823Tg/hi823Tg> ZDB-PUB-040708-1
- rpl19: (distended) rpl19<hi1987Tg/hi1987Tg> ZDB-PUB-040708-1
- rpl24: (opaque) AB + MO1-rpl24 ZDB-PUB-061229-22
- rpl28 (ribosomal protein L28): (increased size) AB + MO1-rpl28 ZDB-PUB-061229-22
- rpl35: (distended) rpl35<hi258Tg/hi258Tg> ZDB-PUB-020521-9; (distended) rpl35<hi258Tg/hi258Tg> ZDB-PUB-040708-1; (increased size) AB + MO1-rpl35 ZDB-PUB-061229-22
- rpl35a: (opaque) AB + MO1-rpl35a ZDB-PUB-061229-22
- rpl36a: (distended) rpl36a<hi10Tg/hi10Tg> ZDB-PUB-040708-1; (opaque) AB + MO1-rpl36a ZDB-PUB-061229-22
- rpl38: (increased size) AB + MO1-rpl38 ZDB-PUB-061229-22; (opaque) AB + MO1-rpl38 ZDB-PUB-061229-22
- rpl5a: (morphology) AB + MO1-rpl5a ZDB-PUB-061229-22
- rpl6: (increased size) AB + MO1-rpl6 ZDB-PUB-061229-22; (distended) rpl6<hi3655bTg/hi3655bTg> ZDB-PUB-040708-1; (opaque) AB + MO1-rpl6 ZDB-PUB-061229-22
- rpl7: (distended) rpl7<hi1061Tg/hi1061Tg> ZDB-PUB-040708-1
- rplp0: (opaque) AB + MO1-rplp0 ZDB-PUB-061229-22
- rplp2b (ribosomal protein, large P2b): (increased size) AB + MO1-rplp2b ZDB-PUB-061229-22
- rps11: (distended) rps11<hi2799Tg/hi2799Tg> ZDB-PUB-040708-1
- rps12: (distended) rps12<hi1227Tg/hi1227Tg> ZDB-PUB-040708-1
- rps15: (increased size) AB + MO1-rps15 ZDB-PUB-061229-22
- rps15a: (opaque) AB + MO1-rps15a ZDB-PUB-061229-22; (distended) rps15a<hi2649Tg/hi2649Tg> ZDB-PUB-040708-1
- rps18: (distended) rps18<hi1026Tg/hi1026Tg> ZDB-PUB-040708-1; (distended) rps18<hi1026Tg/hi1026Tg> ZDB-PUB-020521-9
- rps19: (increased size) AB + MO1-rps19 ZDB-PUB-061229-22; (opaque) AB + MO1-rps19 ZDB-PUB-061229-22
- rps29 (ribosomal protein S29): (increased size) AB + MO1-rps29 ZDB-PUB-061229-22; (opaque) AB + MO1-rps29 ZDB-PUB-061229-22; (distended) rps29<hi2903Tg/hi2903Tg> ZDB-PUB-040708-1
- rps3: (decreased size) AB + MO1-rps3 ZDB-PUB-061229-22
- rps3a: (edematous) rps3a<hi1290Tg/hi1290Tg> ZDB-PUB-140531-7; (distended) rps3a<hi1290Tg/hi1290Tg> ZDB-PUB-040708-1
- rps5: (distended) rps5<hi577bTg/hi577bTg> ZDB-PUB-040708-1
- rps7: (edematous) rps7<hi1034bTg/hi1034bTg> ZDB-PUB-140531-7
- rps8a: (opaque) AB + MO1-rps8a ZDB-PUB-061229-22; (increased size) AB + MO1-rps8a ZDB-PUB-061229-22; (distended) rps8a<hi1974Tg/hi1974Tg> ZDB-PUB-040708-1
- rrm2: (distended) rrm2<hi688Tg/hi688Tg> ZDB-PUB-040708-1
- rrp1: (distended) rrp1<hi2689Tg/hi2689Tg> ZDB-PUB-040708-1
- rtn4b: (deformed) WT + MO2-rtn4b ZDB-PUB-140513-98
- samhd1a (SAM domain and HD domain 1a): (swollen) AB + MO1-samhd1 ZDB-PUB-150213-4
- scrib: (malformed) scrib<rw16/rw16> ZDB-PUB-110103-23
- sema4d: (morphology) WT + MO1-sema4d ZDB-PUB-130322-37
- sf3b5: (distended) sf3b5<hi2271Tg/hi2271Tg> ZDB-PUB-040708-1
- sfpq: (decreased size) sfpq<tr241/tr241> ZDB-PUB-081217-2; (decreased diameter) sfpq<m427/m427> (AB) ZDB-PUB-970210-14; (decreased size) WT + MO1-sfpq ZDB-PUB-070330-42; 1 more
- slc16a2: (apoptotic process increased process quality) WT + MO3-slc16a2 ZDB-PUB-140513-223
- slc2a1a: (increased size) WT + MO2-slc2a1a ZDB-PUB-060323-23; (increased size) WT + MO1-slc2a1a ZDB-PUB-060323-23
- slc2a2: (malformed) AB/TL + MO1-slc2a2 ZDB-PUB-141009-5; (increased size) AB/TL + MO1-slc2a2 ZDB-PUB-141009-5; (increased size) AB/TL + MO3-slc2a2 ZDB-PUB-141009-5; 1 more
- slc41a1: (dilated) WT + MO1-slc41a1 ZDB-PUB-130610-43
- snord118a: (swollen) snord118a<ue501/ue501>; ue503Tg ZDB-PUB-200504-2
- snord78: (malformed) WT + MO1-snord78 ZDB-PUB-110920-7
- snrpd1 (small nuclear ribonucleoprotein D1 polypeptide): (distended) snrpd1<hi601Tg/hi601Tg> ZDB-PUB-040708-1
- sox32: (collapsed) sox32<ta56/ta56> ZDB-PUB-991102-11
- surf6: (distended) surf6<hi1769Tg/hi1769Tg> ZDB-PUB-040708-1
- tbc1d23: (increased size) AB + MO2-tbc1d23 ZDB-PUB-170822-8; (increased size) WT + MO1-tbc1d23 ZDB-PUB-191022-12; (increased size) AB + MO1-tbc1d23 ZDB-PUB-170822-8
- tcf4 (transcription factor 4): (increased size) AB/TU + MO1-tcf4 + MO2-tcf4 ZDB-PUB-110520-8; (increased size) AB/TU + MO1-tcf4 + MO2-tcf4 + MO4-tp53 ZDB-PUB-110520-8
- tfap2e: (increased size) sb2Tg + MO3-tfap2e ZDB-PUB-250109-32
- tfpi2: (decreased size) AB + MO1-tfpi2 + MO4-tp53 ZDB-PUB-130710-59; (decreased size) AB + MO1-tfpi2 ZDB-PUB-130710-59
- tmem67: (increased size) AB + MO4-tmem67 ZDB-PUB-170902-2; (increased size) AB + MO1-tmem67 ZDB-PUB-170902-2
- tnnt2a: (decreased diameter) tnnt2a<b109/b109> (AB) ZDB-PUB-970210-14
- ttll3: (increased size) WT + MO1-ttll3 ZDB-PUB-090622-6; (increased size) WT + MO2-ttll3 ZDB-PUB-090622-6
- tun: (decreased size) tun<m357/m357> (AB) ZDB-PUB-970210-14
- twn: (decreased diameter) twn<m359/m359> (AB) ZDB-PUB-970210-14
- u2af1: (distended) u2af1<hi199Tg/hi199Tg> ZDB-PUB-020521-9; (distended) u2af1<hi199Tg/hi199Tg> ZDB-PUB-040708-1
- unm_tw212e: (decreased size) unm_tw212e<tw212e/tw212e> ZDB-PUB-081217-2
- unm_zf629: (decreased size) unm_zf629<zf629/zf629>; sj2Tg ZDB-PUB-141127-2
- unm_zf634: (morphology) unm_zf634<zf634/zf634>; sj2Tg ZDB-PUB-141127-2
- unm_zf636: (decreased size) unm_zf636<zf636/zf636>; sj2Tg ZDB-PUB-141127-2
- utp11: (distended) utp11<hi2937Tg/hi2937Tg> ZDB-PUB-040708-1
- vangl2: (increased amount) vangl2<hsc170Tg/hsc170Tg>; hsc105bTg/+; hsc185Tg/+ (TU) ZDB-PUB-220925-2; (duplicated) vangl2<m209/m209> ZDB-PUB-070330-43
- wdr43: (hydrocephalic) wdr43<tft001/tft001> ZDB-PUB-140410-25
- wdr46: (distended) wdr46<hi1451Tg/hi1451Tg> ZDB-PUB-040708-1
- wnt1: (structure) AB + MO1-wnt1 ZDB-PUB-080209-8
- xpo1a: (morphology) AB + MO1-xpo1a + MO4-tp53 ZDB-PUB-161007-22
- zbtb11: (increased size) zbtb11<gl11/gl11> ZDB-PUB-170407-2
- zic2a: (malformed) WT + MO3-zic2a ZDB-PUB-070122-30
- zic5: (malformed) WT + MO1-zic5 ZDB-PUB-070122-30
- zon: (decreased diameter) zon<m163/m163> (AB) ZDB-PUB-970210-14

Further genes annotated to more specific terms (2):
notch1a, notch1b
